# hsa-miR-4465

Organism: Homo sapiens
Source: Harmonizome dataset TargetScan Predicted Conserved microRNA Targets
Set type: microRNA
Association: target gene-microRNA associations predicted using conserved miRNA seed sequences
Measurement: association by computational motif search

Genes (872):
CIPC, MFAP3, RPS6KA6, DNA2, RAB5IF, PAWR, MTX2, MSMO1, NCAM2, RIPPLY3, ZDHHC6, RPGR, LARP1, TOB1, ATAD2B, SLC33A1, GMDS, SLC7A11, SLC25A36, MAPK6, THRAP3, BFAR, TGIF2-RAB5IF, STRADB, RESF1,
TM4SF18, CHFR, TTC13, DCDC2, TRPC3, NUP50, TIMCC, ALDH5A1, THAP2, SENP5, ASPN, DFFB, ATF2, SYT10, RBM46, HSPA8, ACSL3, GPR52, CTH, PFKFB3, PTGS2, TMEM106B, ST6GAL2, GMFB, TMEM184B,
BID, TSLIG3B, PALM3, RBM24, EZH2, HMGA1, TNRC6A, DLG4, EP400, TSLIG3A, CD200, PON1, EPC2, MAP7, CDC6, PMAIP1, PRKCD, CILP, MYH10, KLHL42, STYX, VANGL2, C9orf40, TBC1D15, TET2,
ADAM19, G2E3, UBE4B, ATP1A2, SULF1, FLVCR1, COMMD8, PLEKHG1, RDH14, PITPNC1, ZNF608, ANKS1A, SLC30A7, BAZ2B, TAF9B, ARPP19, TBC1D4, SLC25A16, FAM8A1, TNRC6B, NAB1, SEPTIN10, PEX13, RHOU, SRP19,
TMC7, MRAS, DEPDC1, CCDC28A, ACBD5, CPSF2, CCDC6, PAN3, ADAM9, LIN28B, NTN4, ZNF462, HGF, KALRN, MXI1, TMEM68, KPNA2, TXNRD3, MAEA, RELCH, SEMA6D, HOXC4, COL1A2, MGAT4A, SRGAP1,
FGD1, SAMD8, BLOC1S2, KIAA2013, TBC1D12, ANKS1B, NIPAL4, MTFMT, DMRT3, RBM20, OVOL2, TASOR, PRKCQ, UBE2H, POLR3G, HPGD, NAMPT, ACVR1C, COL10A1, REST, B4GALT4, FA2H, E2F7, DEPDC1B, ZBTB18,
NAP1L5, METAP2, TMPPE, EPHA2, NFE2L3, CTNND2, RNF141, CDK2AP1, SLC38A2, UBR3, HOXA5, HAS3, CHAF1A, CHAC1, PLEKHH1, FGF9, TTPAL, PTPN13, RCN2, CXADR, PLOD2, STK39, CASZ1, OTUD4, KLHL24,
RNF6, ABCC4, RCBTB1, SSX2IP, LOXL2, ATP11C, ULK1, MTDH, FRAT2, GSK3B, TANK, WDR33, SLC24A4, MAB21L1, USP15, CHORDC1, INTU, REEP3, BOD1, RAB3IP, USP3, PDHX, PHAX, ANKIB1, SLC10A4,
NABP1, PAK2, TRIB2, ZNF410, CKS2, ADM, GSR, BHLHE40, CPED1, RP2, GRHL3, DIDO1, WNK3, SHTN1, SLC12A2, SMAD1, PRDX3, KCNK1, INHBB, PPP1R3D, RASSF3, NID1, TENT2, DLG5, RASGEF1A,
ZDHHC7, RAB21, LRRC2, HEPHL1, FRMD4B, GPSM1, PHF6, SAMD12, PLCB1, RAB31, AKAP7, TAB3, GPR146, MAN2A1, NXPE3, DUSP5, BAK1, GTF3C2, ADNP2, TET3, ITPRIP, USP53, EIF4G2, MARK1, STRBP,
SRCAP, DAPK1, LSM11, RAP1A, NUDT11, HECTD4, LSM12, INTS2, FHIP1A, FGFR1OP2, CLASP2, JAG1, ZNF469, VPS13C, KCNJ2, PHLDB2, OSBPL2, USP27X, CCNJL, HAO1, SNN, HSPA13, LTBP1, OSBPL11, HOXC9,
OSTM1, MAT2A, JAKMIP2, PIM1, PPP3R1, MTM1, NCEH1, CAPZB, LIMS1, HOXA9, MAP2, ATPAF1, ZSWIM6, BCL7B, RTN1, SCN5A, EYA3, PLCXD3, MKRN3, DBR1, A1CF, CNPY1, CEP350, EPHA5, VGLL4,
PFDN4, CDK8, PDE3B, DNAJB5, SERBP1, ARHGAP17, MEX3B, ZIC5, G3BP2, MIER3, SH3D19, GRB10, RANBP10, PTPRD, NUP210, CREBL2, YAF2, MYCBP, MFHAS1, TBC1D13, ITGA5, ESRP1, ABL2, TMEM200B, KMT5A,
ZDHHC20, XKRX, PURA, SLC19A2, KBTBD8, KLHL18, CEMIP2, ADAT1, LCOR, PCDH9, CARMIL1, UBTD2, RLF, MAP10, RGS4, OTUD1, LNX2, UBE2G1, DMXL1, TMEM86A, GMNC, NAGPA, LPAR3, DENND10, KCNQ4,
PTEN, RBMS1, TSPYL4, GNA13, RTF1, COL11A1, TNRC6C, NUS1, CELF2, SFXN1, EIF2S1, PDE4B, ARMCX2, RCN1, HSDL2, TSC22D4, CAMSAP1, DOCK4, YTHDF3, PURG, IPMK, SLC25A37, MICAL3, TRPS1, KMT2C,
STAG3L4, FBXO11, DCAF7, UBE2D1, PCK1, LUZP6, UBN2, HOOK1, ERO1B, REEP4, MTPN, PEDS1, EPS15, CHST3, NIPBL, SACS, FRAT1, RELL1, PHF21A, CEP68, PPM1H, POM121, PPP1R15B, CDK13, ARPP21,
SMARCA5, PWWP3B, ARID2, ALS2, NRG2, PXYLP1, PPP3CB, GARIN1B, MYO5B, EDRF1, SLC25A20, ZNF710, RBM47, RHOQ, ARHGAP21, UBR4, EIF3A, SALL1, PHF3, DYRK1A, CDH4, CTDSP2, TWF1, PJA2, CHD1,
IPPK, POM121C, HOXD13, LINGO1, CDH2, ULK2, PDCD10, ANK2, SAR1B, ATP10A, ZNF275, NCOA4, EPG5, GNPNAT1, ZNF655, CREBBP, ACAP2, SERP1, ABCA1, CBLL1, NLGN1, LEF1, PTER, SLC35A3, DAB2,
NKTR, ESR1, NSD2, TRPM6, AMOT, PPP2R5A, CHSY1, BICRAL, CTTNBP2NL, MCC, DNAJC21, CDH11, MAP3K2, PRTG, TP53INP1, BCL11A, BCR, MAN1A2, TRPC6, ADAMTS19, DDX17, C2CD5, PI4K2B, CNOT12, ITGA4,
USP37, ATOSB, LRRTM4, RGS6, USP25, PFKFB2, TANC2, NWD2, TBC1D32, SH3RF1, TMEM248, TMCC1, UBE2E2, CYRIB, OAF, KMT5C, DENND1B, SSH2, MEGF9, SLC7A1, LLPH, ARL6IP6, ATP9A, LASP1, TCF12,
ERLIN1, SH2D5, SIRAL2, ABHD5, BTBD7, CNR1, COPS7B, KCNH7, RUFY3, GRAMD1C, ITPRID2, COX5A, ARHGAP29, SLC71A1, PCDH18, TNKS2, ARL5B, KPNA6, CDKN1C, RANBP9, SLC9A2, PECAM1, FBXO28, SLC1A1, MEGF11,
STK4, KCNE4, DRAM1, ARID3A, NUP153, NR1D2, RB1, TTC39C, HOMER1, MTMR1, ABR, GALNT7, GREB1, PHF20, CELSR1, AGPS, PDIK1L, TMEM260, EAF1, SLC35E2B, SLC4A4, SLC35E2A, YWHAE, ANKRD11, ZFC3H1,
DNMT3B, BRWD1, HS6ST1, ICE1, ZDHHC18, TBC1D30, CCN2, HTR2C, NEK6, ENC1, SLC2A3, S100PBP, GDF11, C2CD2L, TET1, EPHA7, APCDD1, NETO1, UBE2J1, DENND5B, JARID2, SLC38A1, BRWD3, PPP4R1, KLF4,
NOVA1, KDM6A, CORO1C, BPNT2, COPS2, ZFHX4, MCL1, CTNNBIP1, ZCCHC24, SOX17, TMEM135, SLC6A6, UBTF, ADAMTS18, ERMP1, DDX52, ZNF385B, PRSS35, MREG, TRAF3, UBE2QL1, COL22A1, GATA4, RYR3, FAM199X,
DNAJA2, CSNK1G1, STAC2, ADAM12, ITPR1, MARCHF1, HAS2, HUWE1, ZNF217, CHD5, SOX6, SCML4, ALX4, KAZN, WIPF2, CMTM4, HNF1B, UBR1, TFAP2E, SIRAL1, COL5A1, MAP3K1, KY, ZCCHC2, GABRA4,
SLC7A6, BHLHE22, RBM12B, TP63, MKNK2, TIAL1, LMAN1, PGRMC2, WNT5A, PCNX1, MYPOP, CDK5R1, MEX3C, ENPEP, PRKAG2, TFAP2A, TENT5C, ELAVL3, NAA15, USP9X, FBXL19, EHD1, TTC28, DCBLD2, SLC16A6,
SOCS6, SLC6A15, WNK1, TLK2, HECTD3, PRR5L, MOG, PAG1, NACC2, RAB11A, RNF138, PPP2R3A, CACNB2, TFAP2C, SMAD4, MNX1, ARHGEF26, PLBD2, NLK, ZNF629, UBE3A, GGA3, RNF170, DDX3X, NRAS,
CELF1, TPPP, ZNF106, UBE2K, NUAK2, PHAF1, ELAVL2, MFSD6, CPEB4, TCF7L2, SHC4, FNIP1, RAP2C, BICD2, FPGT, TMEM33, SCAMP1, MAP1A, ZNRF3, PIK3R3, B4GALT1, PTP4A1, ATXN7, ERC2, RPRD2,
CCNL2, GRSF1, CDK6, HNRNPUL1, XPR1, CARM1, WAPL, OCLN, LMLN, SLC26A9, SRSF3, MAP9, SLC22A23, ARB2A, ZBTB38, COL4A3, LRCH1, CDR2L, GRK2, CPEB3, WWP2, SBNO1, TMEM88, LHX1, PLXND1,
TP53INP2, CREBZF, MATR3, IPO7, MITF, PPM1B, SPTBN1, CPEB2, HIPK2, ANKRD52, LARP4B, GOLGA3, EIF5, CEBPG, ZC3H7B, MAP1B, CCNJ, BBX, ZNF697, PRELP, MIB1, MAP3K9, ARHGEF12, MMP14, NHSL1,
RFX7, RPS6KA2, KPNA3, C1GALT1, CPM, PLCL1, EFCAB14, PANK1, ITGB8, PRKAA2, ITGA6, HS2ST1, HELZ, ZFHX3, TMEM43, ARK2N, ACSL4, MEF2C, PSD3, PTPN3, NHS, MYLK3, COL19A1, RCOR1, TLCD4,
DUSP4, HAPLN1, AMMECR1, HIPK1, MFAP3L, ZYG11B, NIPA1, PLXNA2, SLC2A13, FUT9, KCTD16, DCUN1D3, ANKRD50, ACER3, AGPAT5, HMGA2, LHFPL4, DNAAF9, MED13L, GRK3, IGF1, TMEM64, VSIG10, ARHGAP26, ZNF148,
ADGRL1, LIFR, ACVR2B, ARL4C, PDE4D, ZNF652, LETM1, FAXC, SSPN, FOXP2, ACADSB, PIK3C2A, SNX30, ZNF516, YPEL1, KCNN3, PELI2, TMTC3, LPP, AGO1, REPS2, PGM2L1, BCL9L, RIMKLA, ETNK1,
PGR, ONECUT2, ZKSCAN8, SMAD2, CCSER2, ZFX, PAIP2B, KLHL15, RORA, KIF21B, FOXJ3, MMP16, CACNA1C, KCMF1, C2CD2, KIAA1549L, CREBRF, VMA21, SH3PXD2A, MLEC, CCDC50, GALNT10, SYT2, ST8SIA4, CCND2,
TNPO1, NEXMIF, FBXW2, TRERF1, E2F2, AAK1, SGMS2, CREB1, PPP1R9A, ADAMTS6, UGGT1, PLEKHM3, NRIP1, CHIC1, TAOK1, LIF, TMEM178B, BCAT1, ABHD2, SOCS7, UCK2, USF3

Link: http://www.targetscan.org/cgi-bin/targetscan/vert_70/targetscan.cgi?mirg=hsa-miR-4465
